Organism: Homo sapiens
Source: DGIdb

Targets (7):
- CYP2C19 (cytochrome P450 family 2 subfamily C member 19): DTC
- RAB9A (RAB9A, member RAS oncogene family): DTC
- NFE2L2 (NFE2 like bZIP transcription factor 2): DTC
- NPC1 (NPC intracellular cholesterol transporter 1): DTC
- CYP1A2 (cytochrome P450 family 1 subfamily A member 2): DTC
- ATAD5 (ATPase family AAA domain containing 5): DTC
- BRCA1 (BRCA1 DNA repair associated): DTC

Compound: PIFEXOLE
